# SNU-81 (part 2 of 3)

Organism: Homo sapiens
Source: Harmonizome dataset COSMIC Cell Line Gene Mutation Profiles
Set type: cell line
Association: gene-cell line associations by mutation of gene in cell line
Measurement: gene mutation by data aggregation

cell line derived from large_intestine (Cancer Cell Line Encyclopedia)

Genes, continued:
SPOCD1, ISX, CDK13, TIAL1, OR51J1, AQP7, EMX1, TM7SF3, TRPM7, CCSER2, CXCL13, SULT1A1, ME1, GABRR1, SPAG17, FLNB, ATP6V1A, TPH2, ZNF479, FAM184A, FAM153A, PPP4R1, ZNF773, PDGFRA, PRKAG2,
ZKSCAN2, ZNF160, BCHE, KREMEN2, KIN, ARHGAP36, ULK2, TUBGCP2, GHR, CHD4, ST6GAL1, MERTK, ZNF296, DTNB, NFX1, SLC38A2, TMEM132B, SRGAP1, PRPF4, SHC3, F5, MYH4, RUVBL2, SCUBE2, PTPRQ,
PAX6, CORO6, ADAM18, AADACL2, LGR4, SLC35E1, LNPEP, RAPH1, KCNJ10, SWT1, TRPV3, SCG2, BFAR, CNGA3, KEL, DOP1A, CIBAR2, ITPR1, GAS2L3, GRID2IP, GTF2A1, WDR35, SOWAHC, LILRA6, LUZP1,
USP36, TKFC, CAMSAP1, GPD1L, TMEM231, PXDNL, CCDC148, PZP, FARP1, ADORA2A, SPATA31D1, EZH1, TPTE, OPCML, CPA1, ARHGAP10, TRIM9, OXSM, SULT1B1, OR6F1, KIF17, TFDP1, NWD2, SLC9A5, ZNF385B,
GUCY1B1, CCDC88B, ZNF184, SPTB, OR11H4, TAAR2, ABHD12B, LAMA1, POU6F2, TAS2R8, SYNCRIP, DKK1, DVL3, ZNF573, UBE2L6, PHF14, SIGLEC1, PSTPIP2, PECR, SGMS1, UTP18, SLCO5A1, CYP2C18, SLC26A3, CACNA1E,
SLC15A1, CD1C, NLRX1, SPINK8, RABGAP1L, KLHL42, ZIC1, ITGA5, HNRNPC, LOXL3, ASZ1, SLC4A2, FUCA2, ANKRD18B, CCDC146, UGT2A1, IRAK3, PLXNA1, NAP1L4, IL21, ZNF483, POLI, PCDHGC3, OR51A4, OR7G1,
CNTNAP3B, ZNF418, SLC30A3, ACOT2, CDC5L, KLHL3, PCDHA4, SCN7A, CDC37L1, SHANK2, OR4A13P, ACSM3, GARRE1, SERPINA12, GYS2, SYCE1, LARGE2, SLC12A3, CPSF2, ANAPC5, SLC7A9, PPP2R5C, SLC26A9, ZFYVE9, MAK,
HELZ2, DDX6, COL4A1, CCDC102A, TBX1, KRT39, ZNF19, CCL13, HAUS6, ALLC, GRAP2, IGF2BP3, IL27RA, FRG2, SCN2A, ZNF709, TRIM27, TOX3, FMO6P, CSRP1, UBQLN2, ATR, RNF180, SCFD2, RPS11,
ELAC2, DENND2C, ABCB4, CFI, PRKG2, PPID, PTPRR, LMO7, ARHGAP26, ARHGEF26, NCDN, MIGA1, ARFGEF3, FGF2, HTR1B, CDKL1, VPS45, MPZL1, PEAR1, HSDL1, SPG7, TMOD3, UTP25, PCF11, USP7,
ADGRG3, SLC41A2, RPRD1A, GAMT, PCDHA9, TMEM94, ZNF106, ZIM2, IFNA13, CD109, HS3ST1, POTEF, WIPI2, APP, XAF1, ANKRD31, CHRNA9, C2, SVIL, PRDX5, CPNE4, PTGIS, RGS6, AGAP2, ABCA3,
KIF13A, CYB561D1, SUPT20H, HECTD1, CEP250, PSMB8, CCL20, RTKN, NPHP1, HLA-DMA, SNX31, PARD3, FMR1, CDH2, ASB4, DMKN, EPHA5, SMYD2, BBS4, YLPM1, TMEM214, TRAFD1, NGF, PRPSAP1, OBI1,
CCDC63, RASGEF1C, TRPC7, KCNS1, DNAJB4, CNTLN, SMC3, UNC80, SEMA6A, ZNF680, CD2, ZNF257, HMGB4, OAS3, GATA2, RBM10, GSPT2, CCNYL1, TEX14, PPM1J, NAGLU, BRMS1L, ENPEP, PRB2, LINGO2,
RECK, MCF2L2, IL1R1, NPIPB15, RGL1, FLI1, ADAMTSL2, STAC3, RHOBTB3, ZBTB44, SH3TC1, CCNT1, PCDHA10, PAPSS1, P2RY6, NECTIN1, SLA, VNN2, HIVEP1, SERPINH1, CCM2, ZNF480, KCNT1, NAT2, ALDH1A2,
VLDLR, PKM, TSPAN1, DRD2, CAPN15, SARS1, SLC15A2, SEMA3A, ITPKC, S100Z, SACM1L, ZSCAN31, DENND2D, OR51F2, TENT4B, OGDHL, ABCB5, ABCA6, NPC1, TCHHL1, ADAMDEC1, UNC119B, SRCIN1, KRT33A, ZNF585A,
RNASE11, GRK4, HS6ST1, IFNA6, LAMA2, MAP2K5, CMAHP, FBXO17, ZNFX1, FNDC7, CNGA4, THUMPD2, ZEB1, DNAJC5B, ISLR2, MTMR11, GARIN4, ANKRD52, HRC, EDEM3, GRIN2B, LARP4B, UAP1, UBE2W, CYP26A1,
RPL13A, STAT6, BSN, CCR3, TADA3, PDLIM3, FCF1, MGLL, DNAH14, COP1, GOLGA6L2, LAMA4, IQGAP2, COL20A1, MAGEC1, ESYT3, CCDC191, FOXN2, TM2D1, DISC1, RNF4, P4HA1, TMEM255B, RPS6KA6, GPR26,
NCAPD3, HRG, AGGF1, TBC1D31, GALNT5, ALPP, RPRD1B, MATN1, PTPRS, CAPN9, TGFB1, PEG3, XRN1, ATG4A, PPP5C, KLF6, NSDHL, CLUL1, GZF1, ZNF169, SCARA3, DCAF1, LAPTM4B, TLE6, TMPRSS11E,
TXNDC11, TG, CAPZA3, OR10AD1, KAT2B, MRC2, MYBPC2, UNC93A, SMAP2, ZNF567, CCDC158, PTPRC, LPGAT1, LMBRD2, SLC25A33, GZMK, SLFN13, MPO, KIF27, ABHD5, UBLCP1, ACBD7, ZEB2, CSDE1, TBPL2,
SELE, RNF34, TRIM63, GIN1, DCDC2B, EPHA3, WASF1, STOML3, DIO3, PABPC1, PRKAB2, OR5P2, TEX15, RASGEF1A, BMPER, CDH5, SLC7A7, USP16, IFT20, ALDH1L2, SEL1L, KRT16, TCOF1, ABCC4, STAB1,
CWC22, GPATCH3, CALB2, SOX17, KCTD16, CRISPLD1, KLHL30, POM121L2, LY6G5B, ZBTB41, IL33R, CEBPZ, OTUD6A, MPC1, NCOR2, PCDHA13, ELOC, TLR2, SORCS3, PATJ, LBR, FBXO4, NTNG2, TENT2, PLOD1,
CAD, CEP126, TRPC3, SH2D7, OR1L1, MAGEF1, DNASE1L3, ADAM32, IRAG1, HAGH, MYBL2, TM4SF19, RBMX2, RPP40, PTER, CXCL9, KIF14, STOX1, PDCD4, FPR3, ZNF285, NIPBL, POLR1D, PPFIA2, ZSCAN32,
ATP2C2, FBH1, LTBP3, RTTN, CYBRD1, KRT19, DYM, RSKR, SENP8, TSPEAR, SPATS1, KRTAP20-3, NR2C2, TPP2, ELOA3P, KMT5A, MOCS2, RTP3, PROCR, B2M, GATA4, BBS5, RALGAPA2, HSF2, CHD7,
OR10A5, WEE1, SARAF, SETX, ZNF254, CD226, CFAP74, ZNF627, ANKRD36C, TCF4, PHTF1, AACS, CYTL1, CBL, RAG1, BNC1, SLC7A8, ABCA1, NFKBID, PDZRN3, POU3F4, GEN1, CALN1, SEPTIN3, BLTP1,
GNAQ, SPO11, WASL, XRCC4, ANXA10, PFKFB4, AP1S2, ZNF804A, ENGASE, FOXG1, SERPINB11, SECISBP2L, TRIM66, ZHX1, YPEL5, SECISBP2, RASEF, PIP4P1, SCIN, ZNF41, ZNF84, TAS2R3, AGAP7P, MPEG1, ABCA4,
NMBR, UGT8, PRTG, SYNGR1, OTOGL, WDR19, L1CAM, MMP13, APC2, FZD9, EED, SLC26A4, VPS33A, SRP68, WASH3P, PIN4, MTOR, CTNNBL1, NDC1, NPTX1, PMF1, SRRT, IL20RA, IFIT1, TAS2R46,
CLXN, CHSY3, SEMA6C, CYP27B1, USPL1, LRP2, TAS2R9, MOB4, KLK13, PTPRB, KDM5B, ZBTB8B, NOL10, MYLK, ANKRD11, ZNF43, H2BC1, COG6, KLRB1, USP40, STK10, SPAM1, ANO2, CYLC2, NFKB2,
RPS6KC1, ADH6, STIL, RPTOR, DNAH11, KLHL38, GBF1, SRRM2, PREP, ZNF846, ZNF124, ZKSCAN7, IFT140, LTA, UNC79, FAM184B, RAD54B, UNC13C, SIGLEC16, SLC39A12, TMCO6, CDC73, GLP1R, TMEM65, OR5AN1,
AMPH, HAO1, SLC11A1, ALPK2, SULT1C3, KCNH6, EIF4ENIF1, OR2T34, TRIM24, EBF1, BAIAP2L1, SPAST, ADGRG2, STK3, ZNF800, FBXW10B, CERK, ANXA13, RCN1, BAZ2B, SLC5A8, ITFG1, ZNF211, KRT85, COL1A1,
SPANXN3, ESR2, NT5E, GLYATL1, HTR7, LCA5L, PNLIP, PLXNB1, NOSTRIN, FNDC3B, OR13C8, CD44, CD34, ACADSB, NDST2, EIF4E2, OR1K1, ADGRF3, USP10, MATN4, CSRNP3, XKR4, SMC1B, FGD3, KCNB1,
GIMAP8, EPS8, ZNF503-AS2, ITIH2, ZNF830, ACOD1, CCDC51, MBOAT2, RELN, OR2T33, TDRD5, STAT4, SARS2, UGT2B7, NPR2, ABCD2, ATRX, SEL1L3, INTS5, OXR1, SLC19A2, KRT78, GLT8D1, SLC35G5, FN1,
C8A, IL2RG, SEC14L5, STOML1, GAA, ITGA4, NFATC3, ETNK1, NGLY1, CAMK2D, PRAME, OSCP1, MALT1, ERI2, KCNG1, TMEM106B, RB1, SMG8, ABHD13, THBS2, ACBD3, FAM171B, NRP1, CWC27, DPP7,
MOXD1, IZUMO3, TFAP2C, TRAF3, SLIT3, PIGV, CWC25, RAD51AP2, CDKL3, FOXN1, GABARAP, RBM41, CACNA1D, HSPA5, MAK16, NTN3, SYNJ2, TLR4, HLTF, HEATR3, OR2A7, ADAMTS7, PIAS1, MRPL22, ADGRE1,
ZC3H7A, RDX, IRS1, MRTO4, TMPRSS15, GRIA1, MUC3A, KIAA0825, TATDN2, SMARCD3, CYLC1, NCOA5, FAABTP, NOD2, ZPLD1, SPOCK3, CENPE, HAMP, RTL1, SLCO1B7, CD2AP, KCNU1, CSPP1, BAHCC1, CLK3,
FAM174A, MAP3K21, USO1, NEDD1, STXBP5, LRIT2, PRLR, RIC1, PCP2, KRTAP10-10, ZNF221, CAND1, PRKD1, PHYHIPL, KLK12, LRIG1, ZNF440, CASTOR3P, CDHR2, CERS5, MROH7, HTATIP2, TENT5D, PLPPR1, BARD1,
APOA2, TTC27, METTL18, IGF2BP2, BSDC1, ANXA11, MLLT10, ST3GAL5, BCL7C, TDRD10, PSMD2, HERC6, STAM2, GABRB2, SPG21, RNF123, RNASEK, SMCHD1, GJC3, ZNF648, HSP90AB1, DNMBP, SLC16A14, NUDCD3, ENPP6,
FFAR4, OR5D3, KRT23, TRIM54, WSCD2, PIEZO2, GSDMC, TPCN1, ALPL, PCDH10, MAPKAPK3, ALKBH3, OR51I1, ARRDC3, ZFP1, MKRN3, CCNA1, ZP2, SNRNP35, KRT8, ZBED2, DNAI1, ATAT1, FAM81A, JPH2,
ATXN7L1, ACSM2B, PITPNB, ACACB, CCR1, WSB2, OR5K2, BBS7, FAM149B1, PPIP5K2, TNNT1, AUTS2, ATP2A2, ZNF441, SEC31B, SLC5A10, ZBTB5, HSPA13, GNAI1, VWA8, DNAJC7, ZNF708, AFF3, ANKFN1, USP12,
FIGNL1, FBN1, MAP10, ENPP1, ZNF812P, FNTB, TRPS1, DICER1, CUL2, LIFR, FANCI, SLC38A11, ZNF30, REG1B, NBPF3, KCNAB1, MTG2, GRAMD1C, APOB, TET2, CLDN9, SLC30A4, NRDC, CFAP144P1, BRD7,
PKHD1L1, CCDC27, ERLIN1, WDR36, ZFC3H1, TTLL6, AP2B1, OR10A3, RASSF8, ITSN1, KATNIP, DCLK3, TTK, STK32A, EPHX2, FCRL5, TBC1D8B, MAP9, ARPP21, FAM90A20, PPP4R4, CAPN13, PIGP, BRWD3, SLAMF6,
KRT80, LUZP2, GOLGA5, RARS1, LHX6, DHX38, CFAP44, NR2F1, SH3BP2, CLP1, TSPAN14, DPP4, MPL, SELL, CD38, TMEM95, NAA15, VPS13C, PLPP1, PDE8A, CHEK2, SETBP1, NEXMIF, TRIB2, LOXHD1,
KIF15, CAGE1, MORC1, BLZF1, GGA1, GPNMB, PGLYRP2, SON, RNASEH2B, KATNAL1, RASA3, LOC81691, CSNK1A1L, LIPN, EMILIN1, MYH2, SLC28A2, TRRAP, H1-6, UBAC1, MRPL46, GFRA3, ABRAXAS1, RP1L1, CEP89,
NADK2, KALRN, FHIP2A, RBSN, ACE, NF1, GANC, RPL5, TMEM171, SRI, COL3A1, ATP2B2, AHSG, SLC4A7, RNF24, CACNA2D3, TIGD7, ORMDL2, PCDHG@, FBLN1, HHIPL2, ATAD5, DNAI7, TIGD2, CYTH1,
KRT25, ZNF181, KCNH8, PAK2, CLEC4F, KGD4, ADAM20, USP53, HIPK4, PCDHGB1, PTEN, OR2G3, RAB11FIP1, FOXP2, SLC4A10, GPR15, WASHC4, CTCF, RO60, ISOC1, OR4M1, TSPAN9, TRAPPC5, ZDHHC5, WIPI1,
OTUD6B, STK17A, DYNC1I1, PHF20, BCL6, AFF2, DDX4, KRTAP13-3, FANCC, ACSM5, ROBO3, NOP14, PPM1B, ZNF385A, CRYBG3, HSPB3, TRPC6, PRRT4, SLC16A4, HEXA, CCDC136, HACL1, MFAP3, PSME4, BTBD10,
PCGF6, EPB41L5, POGLUT1, EEA1, GAK, VCL, SLC22A11, LRRC63, ERCC8, CTNNB1, UROS, RSPH10B2, ZNF521, ENDOD1, GRAMD2A, ADAMTS16, FAM110B, EBLN2, FYCO1, TUBGCP3, HTRA4, POTEE, TMF1, COPZ1, RSU1,
ST6GALNAC1, ZYG11A, ARIH1, IGF1R, QSOX2, LRRTM4, DDN, ZNF142, ZRANB3, NRAP, SLCO1C1, GPR162, PLA2R1, L3MBTL1, CHFR, NXF3, BDH1, WNK3, KCNA2, HYDIN, DTL, CLSTN1, COG4, NAALADL1, KIF26B,
MUC19, PSMD14, VPS72, FCRL3, ANKS3, OR4K5, OSBPL6, DLEU1, ENTREP2, PRPS1L1, CDH22, CHGB, DOLPP1, MSI1, OR5AK2, ARRDC4, BOD1, SEC63, CFAP100, COL2A1, ZC3H13, ARHGAP30, LCMT2, IPO8, PIPOX,
ADCY5, NWD1, GABRA2, EXD1, GRID1, MROH2A, SCOC, FAM178B, ZSCAN4, EMX2, PLA2G12A, C5, RBPMS, OR2L1P, LRRC10, CDCA8, AP4S1, UCMA, GNAS, DCUN1D1, BFSP1, EML6, ANKRD44, XIRP2, BRD4,
HASPIN, GPRASP1, CHD1, PCDHB13, KIRREL3, SCAND3, FGF6, ICAM5, H2BC8, COL19A1, THOC2, SORCS1, UPP2, CDCP1, EFCAB3, TSLIG3B, TRAPPC10, NOTCH4, SULT1E1, DCAF4L1, MAMLD1, JMJD7-PLA2G4B, ZNF239, KIR2DL4, TLE4,
CELSR2, CD209, ZDBF2, NMRAL1, GABRA1, TBC1D22A, ANGPT1, TFAP2B, IL1RAPL2, TSHZ1, ADGRE2, PGBD1, NAA11, GALE, PDE3B, CCDC144NL, GDAP1, KIAA0753, RBMXL2, DNAH8, ANP32A, UNC5D, SCP2, WARS2, ZCWPW2,
PDE11A, RSBN1, ATP5F1A, LOXL2, LIPM, BTBD19, SLC37A4, ACBD6, TEK, IPO7, LPAR2, WDR72, ARHGEF40, UBE2D3, PPP1R12A, DIP2C, TRIM25, PHC1P1, DDR1, BRIP1, GPANK1, RAD50, CCDC117, WDR59, MUC7,
B3GNT5, RASAL3, KDM2A, FRMPD4, RPAP1, HMGB3, RAD51C, IK, CDH26, PTGER3, TAS2R20, C1R, ZNF852, MYH7B, SLC3A1, ASPM, POLL, IQCJ-SCHIP1, DIAPH3, TRIM23, SPAG9, SHROOM2, TRIM38, UBE3C, KCNJ3,
C2CD2L, GMIP, PDE8B, ANKLE1, SERPINA11, TMPRSS2, CYRIA, GABRB3, LGMN, GJB4, NHLRC3, MYH8, ZIC4, ZNF397, ING1, PSG4, FGD5, DEPDC1B, PCDHB7, CDC14A, DRD1, TXK, UTP11, BAHD1, BOLA1,
SLC26A2, ZP4, MALL, PLEKHD1, NBEAL1, ILF2, SCAPER, GPAA1, MYOCD, MYD88, OR8U1, SYT10, CADPS, SLC35B3, MICB, PTGS2, DNM1L, PROX2, AOAH, ITPRID2, APOBEC4, EIF2AK1, FNDC1, CENPC, PHEX,
MOAP1, CSNK1D, PARN, SSTR2, MYO6, USP2, CNST, MYNN, DENND4C, IRAK1BP1, ZBTB34, NAV2, CD200R1L, GPR101, STRADB, CDC123, GTF2I, FGD2, SMAD3, SIX3, TPRG1L, ANKRD1, FAM177A1, COL11A1, ANXA4,
PSTK, AGO1, NYNRIN, SHCBP1L, UBP1, PLEKHA5, RTN3, HTATSF1, FBXO30, TESMIN, APBA2, GCN1, TBC1D15, TMEM150C, CHL1, EVX2, GUCY2C, SRPRA, FOLR2, DNAH10, SLCO1A2, RARA, LGI2, METAP2, TBX3,
YWHAB, LMAN1, OMA1, TLR10, SCAF8, NES, ISL2, ALDH18A1, PHYHD1, GYPB, TTF1, RUNX1T1, AGPAT3, SLC6A11, OR5C1, CSMD3, OR51B4, TTC9, SGK3, CD163L1, PLXDC2, WDR6, PCDHA5, KRT38, WNT7A,
SCGB1D2, SEPTIN4, RSBN1L, HLA-DQB2, THEM4, PLB1, BMS1, PPM1A, ZNF823, OTOL1, ZNF721, VEGFD, ANKRD18A, PEX1, CX3CR1, ELAPOR2, OR1D2, KAT6A, THAP5, PLCB3, HINT3, FBXO34, UBR1, CHAT, SYCP1,
SP140, WIF1, FAM78B, PDE4C, OR8D2, SBNO2, RPL26L1, EPO, GRIA3, UBXN2A, NCAN, POLR2L, MCTP2, SETD2, C3, FSIP2, MTDH, ADAMTS1, CPB2, ACSBG1, AKR1B15, CAVIN4, ATP10B, SH2B1, SIL1,
NLGN3, SLC30A9, CAPN3, PSMB4, SHTN1, GRM2, FILIP1, TENM4, TBX5, APC, ARHGAP18, INA, ELOVL7, ZMAT3, LILRA1, IPCEF1, MAS1, ZNF146, RAET1L, TRIM49B, SLC24A3, CNGB1, GPR158, DENR, ECT2,
MSH5, HOXC5, XPO6, EPHX3, XIRP1, TCF25, BEND4, NLRP12, OR5P3, NPC1L1, MSANTD3, ACTN2, CARD16, SMYD5, OTOG, B4GALT2, CNOT10, DCUN1D3, ERRFI1, KIR2DL3, ZNF681, QTRT2, ZBTB26, FBLN2, MAPK12,
EPAS1, ZNF37A, EVC2, PER1, CARMIL1, MORN5, CNTN1, CUBN, MFSD1, ZNF331, THOC1, ERBIN, HOXC6, ZFHX4, FER, SERPINB2, SULF1, OTUD5, GARIN5B, ASCC3, TNFSF13B, OTX2, RNF103, WAPL, CNGB3,
AGMO, PKN2, IGSF11, KSR1, TULP3, YWHAG, CTNNA3, LAMC2, CUL5, FAM20A, ZCWPW1, PABPC5, GZMA, PRKG1, HNRNPM, ST13, ZSCAN25, SCHIP1, KRT5, ARL2BP, FCHSD2, TFG, TRA2A, ALG14, GARIN6,
ASIC5, SLC7A14, PGGT1B, PCOLCE2, SPEG, RSRC2, C5AR2, ABCA9, ADGRE3, PROM1, CNTNAP2, ZNG1A, ZNF732, OVCH1, MCMDC2, AHDC1, TNXB, EPM2A, CPEB2, AFG2B, AK3, AP4E1, RASSF9, KCNAB3, UBXN4,
FNBP1L, IFT80, MICAL2, CNGA1, KLHL9, RCSD1, PLPP4, SLC25A24, ZNF114, MS4A5, PFDN5, DDX55, PRMT8, PTPRO, SCGN, NRXN1, FSHR, MOCOS, LONP1, URB1, CPA3, PRSS23, HIVEP3, RPAP2, ZFAT,
MYCT1, BACH2, XAGE5, GOLGA2, APPBP2, MKLN1, HCN1, ACACA, SLC16A11, NRSN1, ADAMTSL3, NAA16, CYP2U1, WDR64, CSNK2A1, LYZL1, HERC3, LTBP2, MUC16, GNG2, NXPE2, MBL2, SCPEP1, STRN, DNAJC27,
NCF1, SESTD1, FAM204A, SLC22A13, SERPINB4, PASK, GRAMD4, IFNGR1, MTA2, AGO2, LRRC17, OR5H14, OSMR, FGFBP1, MPPED2, SPATA17, FAF1, SLC26A5, PARP6, ACVR1C, TAS1R2, IFT38, PTPN6, ZNF175, UGT3A2,
ZFP90, SARDH, CARF, ZNF791, NUP98, LAMC1, BCLAF1, SLC12A8, CYP2A7P1, GTF2H1, VPS41, PDCD11, F13A1, DNAJC3, ZKSCAN4, CTDSPL2, TPD52L3, LCT, MET, APOBEC3F, DOCK8, MAGI1, IL1A, DNM1, BTBD17,
APAF1, ZFAND4, TUBB2A, ASAH1, QRICH2, ZNF781, SMARCC2, PI4KA, TLL2, C1GALT1C1, HNRNPUL1, POLN, LEO1, ZNF525, CCDC40, ZNF585B, TMEM145, GREB1L, NICN1, DSP, PCDHB6, CCDC144BP, STOX2, SEMA4A, NCAM1,
ADRA1A, ACTR3B, LRP1B, GABBR2, PRKCG, ZNF546, RBM47, SLC25A1, R3HDM2, TMEM202, DHX15, EEIG2, TXLNA, SYK, CHRM5, NUB1, SLC6A8, PDK4, ZNF474, SIPA1L2, FOLH1B, IFNK, NLRP13, TRPM6, GBP1,
PTPRT, ATP7B, LRRK2, AATF, PIK3C2G, C8B, FCMR, KNCN, DST, TXLNB, SEPTIN12, PPP2R2B, HFE, MYO5C, ATP4A, FBXO33, CCDC77, OR4K14, TTC3, OR4N4, B3GALNT1, PLLP, IFNA8, NFU1, MCM6,
DZANK1, ZNF610, BOLA3, GBP6, CCDC33, AGK, SGK1, SLMAP, SAP30, SOBP, CAMKK2, HMGCL, IKZF3, MYO9A, GPC2, OR7E24, MAPKAPK2, CLINT1, CCDC138, PRIMPOL, SPMIP8, DMD, NRG3, OR4Q3, ZNF335,
TNR, PYGB, NCOR1, CDHR3, CCNB3, EMID1, MCM3AP, GAB3, SLC22A24, MUC4, BMPR2, TAS2R41, CFAP92, CRHR1, B3GNT4, TLN1, SYNPO, OTOF, RNF111, DCDC1, CX3CL1, UBTD1, CLCNKA, MLH3, UHMK1,
RCN2, KRT75, NRIP1, KIF21A, LETM1, AHCTF1, USP19, MYOF, MKX, ADGRG4, OR2H2, NSUN5, PRUNE2, AMOT, SCARB1, DENND5B, CMKLR2, SYDE1, MS4A6E, ARMC8, WDR5, PRKDC, FAM169A, CYB5R5, COL6A3,
PAQR6, PTPN3, NUDT4, ANAPC1, NR6A1, KRT8P11, DOCK10, CDKN3, CHRNA2, CHD5, GREB1, MICU3, RBM14, OR4M2, SMARCC1, SGO1, ZFPM2, SLC1A3, KYAT1, PRB1, NSUN7, ROBO2, GJA10, CNDP1, ANKRD28,
ADGRL1, RSPH6A, MTMR2, DPY19L4, THBS1, ZNF80, SERPINI2, FRZB, ASIC4, PTPRD, PAX1, DELEC1, ASPHD1, OR11G2, MCAM, KCNH7, TINAG, XPO1, SLF2, TSC1, MTPAP, TRPV5, BMAL1, OR9Q1, LYG1,
PRKACB, PGM5, AMER2, MKS1, POPDC1, NKAPL, TRIML2, CACNB2, OR56B1, DDX60, ZNF600, OR2L13, ARSB, SHPRH, ZNF320, ZFAND1, CD86, HOXB5, CENPO, EIF4G1, SLC39A10, ESPL1, IFNA1, BMP7, FSIP1,
FASTKD3, GFER, LYPLA2, CASQ2, FAM157A, NPSR1, SLC17A2, PAX3, OR1E1, SZT2, IL16, METTL9, RFESD, KRT77, FRYL, SERPINA3, OR2L3, MANBA, DRC5, CYP8B1, VN1R4, IQUB, LRP4, SLC4A4, CRMP1,
MED13L, NOL11, ABCG5, KRT79, PSKH2, RAPGEF2, DNAH9, IVNS1ABP, JMJD1C, MAP2K3, TMEM38A, PXK, SCEL, SYT11, ITGA2, TP53INP1, RALGAPA1, ITGA1, CDH18, OR51L1, ENTPD1, CBLB, MOBP, BTBD1, TOPBP1,
NANOGP1, MORC4, TMEM62, ARMCX4, ZSCAN10, TMCO1, ACADS, SCG3, NUP205, ETNPPL, ZNF697, OR14K1, THEMIS, ARHGAP5, F11, GABRB1, PIGK, GTPBP10, CCL28, GLUD2, KIF20A, RB1CC1, SLFN12L, ADCY7, OR14A2,
FSD2, TLCD3A, HMCN1, NAT8, PTPN23, GRHL2, EBF3, PRMT9, GCOM1, EGR1, RRM1, ANAPC4, IQSEC2, TKTL1, FOXN3, TULP2, PCDHGB3, ZNF541, FCER1G, PDE4B, GABRP, ODAD4, POLR2F, CCDC180, DOCK2,
DNMT3B, VWCE, PHF7, ANKRD45, CHRNB3, MON2, EIF3A, COL22A1, FANCA, NLRP1, MDGA1, GALR2, CCDC159, CSMD1, TRPC4, KLRC3, CFAP46, MYC, P2RX7, ARK2C, DMRT3, ADH1A, PRKAR1A, TXNDC16, LHX4,
KRTAP10-7, MAN2B1, OR2T1, CYP17A1, HELT, ACSS2, HFM1, BSCL2, ZNF831, PLCB1, GRIN3A, DNAJB9, DCDC2, INPP4A, TIMD4, ACKR3, TNFRSF10D, SNRNP200, CHD2, EXOSC10, KHDRBS1, MPDZ, CSRNP1, SEMA6D, SEMA4F,
SVEP1, TYRP1, POLD3, MLKL, ZNF805, RPL9, SFRP5, RSPH1, PLAT, DMAC2L, MYPN, DNAJC5G, AKT1, SEC24A, ZDHHC13, CDH23, NCAM2, TMIE, ATN1, ZNF432, RIF1, LRRC43, VCP, PLEKHA8P1, PTCH2
